pontocerebellar hypoplasia type 2E
Drosophila melanogaster, Alliance of Genome Resources disease annotations

A pontocerebellar hypoplasia that is characterized by profoundly impaired intellectual development, progressive microcephaly, spasticity, and early-onset epilepsy that has material basis in compound heterozygous mutation in the VPS53 gene on chromosome 17p13.

Identifier: DOID:0060271
Synonyms: PCH2E
Parent terms: is a autosomal recessive disease; is a pontocerebellar hypoplasia type 2
Evidence codes: IEA electronic annotation

Associated genes (1):
- Vps53 (Vacuolar protein sorting 53): implicated via orthology, IEA based on VPS53 (Hsa), VPS53 (Sce)
